Organism: Mus musculus
Source: miEAA, KEGG mature

microRNAs (128):
- mmu-let-7a-5p
- mmu-let-7b-5p
- mmu-let-7c-5p
- mmu-let-7d-5p
- mmu-let-7e-5p
- mmu-let-7f-5p
- mmu-let-7g-5p
- mmu-let-7i-5p
- mmu-miR-1187
- mmu-miR-1192
- mmu-miR-1198-5p
- mmu-miR-124-3p
- mmu-miR-1264-3p
- mmu-miR-129-5p
- mmu-miR-133a-3p
- mmu-miR-136-5p
- mmu-miR-142a-3p
- mmu-miR-149-5p
- mmu-miR-15a-5p
- mmu-miR-181a-5p
- mmu-miR-182-5p
- mmu-miR-185-5p
- mmu-miR-187-3p
- mmu-miR-1897-5p
- mmu-miR-190a-5p
- mmu-miR-1961
- mmu-miR-19b-3p
- mmu-miR-1a-3p
- mmu-miR-203-3p
- mmu-miR-207
- mmu-miR-223-3p
- mmu-miR-24-3p
- mmu-miR-26a-5p
- mmu-miR-297a-5p
- mmu-miR-297b-3p
- mmu-miR-297b-5p
- mmu-miR-297c-5p
- mmu-miR-301b-3p
- mmu-miR-3057-5p
- mmu-miR-3064-5p
- mmu-miR-3065-5p
- mmu-miR-3073a-5p
- mmu-miR-3074-5p
- mmu-miR-3085-3p
- mmu-miR-3086-3p
- mmu-miR-3097-3p
- mmu-miR-3098-3p
- mmu-miR-3105-5p
- mmu-miR-324-3p
- mmu-miR-329-3p
- mmu-miR-329-5p
- mmu-miR-335-3p
- mmu-miR-344d-3p
- mmu-miR-344e-3p
- mmu-miR-346-5p
- mmu-miR-3470a
- mmu-miR-3473a
- mmu-miR-3473c
- mmu-miR-34b-5p
- mmu-miR-34c-5p
- mmu-miR-3572-3p
- mmu-miR-362-3p
- mmu-miR-362-5p
- mmu-miR-369-3p
- mmu-miR-374b-5p
- mmu-miR-384-3p
- mmu-miR-3960
- mmu-miR-3967
- mmu-miR-410-3p
- mmu-miR-425-5p
- mmu-miR-466a-3p
- mmu-miR-466a-5p
- mmu-miR-466b-3p
- mmu-miR-466c-3p
- mmu-miR-466d-3p
- mmu-miR-466d-5p
- mmu-miR-466e-3p
- mmu-miR-466e-5p
- mmu-miR-466f-3p
- mmu-miR-466i-3p
- mmu-miR-466i-5p
- mmu-miR-466k
- mmu-miR-466l-5p
- mmu-miR-466m-3p
- mmu-miR-466n-3p
- mmu-miR-466o-3p
- mmu-miR-466p-3p
- mmu-miR-466p-5p
- mmu-miR-466q
- mmu-miR-467f
- mmu-miR-467g
- mmu-miR-470-5p
- mmu-miR-495-3p
- mmu-miR-511-3p
- mmu-miR-511-5p
- mmu-miR-5121
- mmu-miR-5125
- mmu-miR-541-5p
- mmu-miR-568
- mmu-miR-664-3p
- mmu-miR-669b-5p
- mmu-miR-669c-3p
- mmu-miR-669f-3p
- mmu-miR-669g
- mmu-miR-669m-3p
- mmu-miR-683
- mmu-miR-684
- mmu-miR-686
- mmu-miR-687
- mmu-miR-691
- mmu-miR-692
- mmu-miR-694
- mmu-miR-7013-3p
- mmu-miR-703
- mmu-miR-712-5p
- mmu-miR-717
- mmu-miR-7214-5p
- mmu-miR-7234-5p
- mmu-miR-741-3p
- mmu-miR-7a-1-3p
- mmu-miR-7a-2-3p
- mmu-miR-7b-5p
- mmu-miR-875-3p
- mmu-miR-876-5p
- mmu-miR-882
- mmu-miR-883a-5p
- mmu-miR-9-5p
- mmu-miR-98-5p

microRNA set: Salivary secretion
